Compounds and their targets, DGIdb
Organism: Homo sapiens

BENZO[E]PYRENE: NFE2L2 (DTC); HSD17B10 (DTC); TNF (DTC)
ANTIMYCIN A: NFE2L2 (DTC); HSD17B10 (DTC); TP53 (DTC)
GNF-PF-3906: NFE2L2 (DTC); IDH1 (DTC)
TCMDC-124557: NFE2L2 (DTC); IDH1 (DTC); SMAD3 (DTC)
PERUVOSIDE: NFE2L2 (DTC); IDH1 (DTC); SMAD3 (DTC)
SJ000112730: NFE2L2 (DTC); IDH1 (DTC); TARDBP (DTC)
CHLORPYRIFOS-METHYL: NFE2L2 (DTC); KAT2A (DTC); VDR (DTC)
NITRILOTRIACETIC ACID: NFE2L2 (DTC); KDM4A (DTC)
PIPOBROMAN: NFE2L2 (DTC); KDM4E (DTC); ALDH1A1 (DTC)
NU-2058: NFE2L2 (DTC); MAPK3 (DTC); CLK1 (DTC)
TCMDC-123904: NFE2L2 (DTC); MAPT (DTC)
GNF-PF-2414: NFE2L2 (DTC); MAPT (DTC)
TOSUFLOXACIN TOSYLATE: NFE2L2 (DTC); PLK1 (DTC); KDM4A (DTC)
IOXYNIL: NFE2L2 (DTC); PPARA (DTC); TP53 (DTC)
3-METHOXY-MORPHANIN HCL: NFE2L2 (DTC); PPARD (DTC)
ETOXAZOLE: NFE2L2 (DTC); PPARD (DTC)
2,2,3,3,4,4,5,5,6,6,7,7,8,8,8-PENTADECAFLUORO-OCTANOIC ACID: NFE2L2 (DTC); PPARD (DTC)
SJ000299520: NFE2L2 (DTC); PPARD (DTC)
ORYZALIN: NFE2L2 (DTC); PPARD (DTC); AR (DTC)
TROVAFLOXACIN MESYLATE: NFE2L2 (DTC); PPARD (DTC); CCL18 (inhibitor; ChEMBL)
9-NITRO-ANTHRACENE: NFE2L2 (DTC); PPARG (DTC)
2-(2-HYDROXYBENZYL)PHENOL: NFE2L2 (DTC); PRDX5 (DTC)
DNDI1417097: NFE2L2 (DTC); RAB9A (DTC)
(E),(E)-2,4-DECACIENAL: NFE2L2 (DTC); RORC (DTC)
TRITON X: NFE2L2 (DTC); RORC (DTC); AR (DTC)
TRICLOFENOL: NFE2L2 (DTC); RORC (DTC); HPGD (DTC)
BROMETHALIN: NFE2L2 (DTC); RXRA (DTC)
MESOTRIONE: NFE2L2 (DTC); RXRA (DTC)
BIPHENYL: NFE2L2 (DTC); RXRA (DTC)
METHYCLOTHIAZIDE: NFE2L2 (DTC); SLC12A1 (TEND, TTD, TdgClinicalTrial); SLC12A3 (inhibitor; ChEMBL)
THIAMINE: NFE2L2 (DTC); SLC19A3 (GuideToPharmacology); SLC19A2 (GuideToPharmacology)
IOBENGUANE: NFE2L2 (DTC); SLC6A2 (DTC); CYP2D6 (DTC)
2,2,3,3,4,4,5,5,6,6,7,7,8,8,9,9,9-HEPTADECAFLUORO-NONANOIC ACID: NFE2L2 (DTC); THRB (DTC)
GLUTARAL: NFE2L2 (DTC); TP53 (DTC)
CARBENDAZIM: NFE2L2 (DTC); TP53 (DTC); CYP20A1 (NCI)
GNF-PF-308: NFE2L2 (DTC); TP53 (DTC); MTOR (DTC)
QUINIZARIN: NFE2L2 (DTC); VDR (DTC)
TENATOPRAZOLE: NFE2L2 (DTC); VDR (DTC)
CYTOPROTECTIVE AGENT: NFE2L2 (NCI)
GENE TRANSDUCTION AGENT: NFE2L2 (NCI)
